# myotonic dystrophy type 2

Organism: Danio rerio
Source: Alliance of Genome Resources disease annotations
Evidence codes: IEA electronic annotation

A myotonic disease that is characterized by myotonia and progressive, proximal muscle wasting and weakness affecting the skeletal and smooth muscles of the neck, shoulders, elbows and hips and has material basis in the autosomal dominant inheritance of the CNBP (ZNF9) gene containing an expansion of a CCTG repeat in intron one.

Associated genes (5):
- cnbpa (CCHC-type zinc finger, nucleic acid binding protein a): implicated via orthology, IEA based on CNBP (Dme), CNBP (Hsa), GIS2 (Sce)
- cnbpb (CCHC-type zinc finger, nucleic acid binding protein b): implicated via orthology, IEA based on CNBP (Dme), CNBP (Hsa), GIS2 (Sce)
- mbnl1 (muscleblind-like splicing regulator 1): implicated via orthology, IEA based on mbl (Dme)
- mbnl2 (muscleblind-like splicing regulator 2): implicated via orthology, IEA based on mbl (Dme)
- mbnl3 (muscleblind-like splicing regulator 3): implicated via orthology, IEA based on mbl (Dme)

Identifier: DOID:0050759
Synonyms: proximal myotonic dystrophy; proximal myotonic myopathy; Ricker disease; Ricker syndrome
Parent terms: is a myotonic disease
